GO term: tRNA (cytidine-N3)-methyltransferase activity
Species: Mus musculus
Database: Gene Ontology annotations
Description: Catalysis of the reaction: a cytidine in tRNA + S-adenosyl-L-methionine = an N3-methylcytidine in tRNA + H+ + S-adenosyl-L-homocysteine.
Identifier: GO:0052735
Synonyms: S-adenosyl-L-methionine:tRNA (cytosine-3-)-methyltransferase activity; S-adenosyl-L-methionine:tRNA cytosine-3-methyltransferase activity; transfer ribonucleate cytosine 3-methyltransferase activity; tRNA (cytidine-3-)-methyltransferase activity; tRNA (cytosine 3)-methyltransferase activity; tRNA (cytosine-3-)-methyltransferase activity
Parent terms: is a tRNA (cytidine) methyltransferase activity
Aspect: molecular function
Evidence codes: IBA biological aspect of ancestor; IEA electronic annotation; IMP mutant phenotype; ISO sequence orthology; ISS sequence or structural similarity

Genes annotated directly (3):
- Mettl2 (methyltransferase 2, methylcytidine): enables, IMP (part of tRNA methylation) PMID:28655767; IBA; IEA; ISO
- Mettl6 (methyltransferase 6, methylcytidine): enables, IMP (part of tRNA methylation) PMID:28655767; IEA; ISO
- Mettl8 (methyltransferase 8, methylcytidine): enables, ISS; IEA; ISO
